PMC12486367-Supplementary_Data2.pdf-397-MYNN_MYNN
Homo sapiens, Harmonizome dataset Rummagene Transcription Factor Associations 2026

Study: PMC12486367
Set type: transcription factor
Association: gene-transcription factor associations from automated text-mining of biomedical literature
Measurement: association by text-mining

Genes (59):
ACAD11, ALMS1, ALPL, ANKMY1, ANKRD13A, APBB2, ARPP19, B3GLCT, BDP1, BEND3, BTG3, CCAR2, CIZ1, COPS5, CTBP1, DIP2B, EIF2B4, ENPP4, EVA1A, FAT4, FBP1, FILIP1L, FYCO1, GNAI1, IFI27,
JUP, KLC2, KLHDC3, KLHL11, LRP6, NBEAL2, NEIL2, NEO1, NIPSNAP2, NUP43, PALM2AKAP2, PCNX4, PLBD1, PSMB3, PSMD10, RGP1, RMI1, RNGTT, RSPO2, SCMH1, SLC35F3, SLC39A10, SRSF8, TAS2R14, TERF2IP,
TLN1, TMED5, TMTC3, TOX2, TPSD1, UST, YOD1, ZNF33B, ZNRF2
